# TG(20:3(5Z,8Z,11Z)/20:5(5Z,8Z,11Z,14Z,17Z)/20:3n6)

Organism: Homo sapiens
Source: Harmonizome dataset HMDB Metabolites of Enzymes
Set type: metabolite
Association: protein-metabolite associations by manual literature curation
Measurement: association by literature curation

Genes (34):
- APOA1 (apolipoprotein A1)
- APOA4 (apolipoprotein A4)
- APOA5 (apolipoprotein A5)
- APOB (apolipoprotein B)
- APOC3 (apolipoprotein C3)
- APOE (apolipoprotein E)
- CD36 (CD36 molecule (CD36 blood group))
- CEL (carboxyl ester lipase)
- CES1 (carboxylesterase 1)
- CETP (cholesteryl ester transfer protein)
- CPT1A (carnitine palmitoyltransferase 1A)
- CPT1B (carnitine palmitoyltransferase 1B)
- CPT2 (carnitine palmitoyltransferase 2)
- DGAT1 (diacylglycerol O-acyltransferase 1)
- DGAT2 (diacylglycerol O-acyltransferase 2)
- LIPA (lipase A, lysosomal acid type)
- LIPC (lipase C, hepatic type)
- LIPE (lipase E, hormone sensitive type)
- LIPF (lipase F, gastric type)
- LIPG (lipase G, endothelial type)
- LPL (lipoprotein lipase)
- MGLL (monoglyceride lipase)
- MOGAT1 (monoacylglycerol O-acyltransferase 1)
- MOGAT2 (monoacylglycerol O-acyltransferase 2)
- MOGAT3 (monoacylglycerol O-acyltransferase 3)
- MTTP (microsomal triglyceride transfer protein)
- P4HB (prolyl 4-hydroxylase subunit beta)
- PLB1 (phospholipase B1)
- PNLIP (pancreatic lipase)
- PNLIPRP1 (pancreatic lipase related protein 1)
- PNLIPRP2 (pancreatic lipase related protein 2 (gene/pseudogene))
- PNPLA3 (patatin like domain 3, 1-acylglycerol-3-phosphate O-acyltransferase)
- PNPLA4 (patatin like domain 4, phospholipase and triacylglycerol lipase)
- SLC27A1 (solute carrier family 27 member 1)

Link: http://www.hmdb.ca/metabolites/HMDB51343
